Organism: Homo sapiens
Source: ChEA3 tissue library, hematopoietic
Content: genes co-expressed with the factor in samples of this tissue

Co-expressed genes (300):
RP11-270B14.1, MESTP2, HSBP1P2, PABPC1P4, TFAMP1, Z69890.1, RP11-730B22.1, RP11-269G24.7, AC008746.5, WNT8B, HTR3E, TOMM20L, RPL35P3, OR4D7P, GPRASP1, SETP10, ANKRD20A4P, CTC-360J11.4, ANKAR, OR52N3P, OR4F7P, TRAV8-5, RPL7P30, ZNF530, RAD1P1,
AKAP1, SYTL4, RP11-293K19.1, RP11-815I9.5, CTD-2555K7.3, NKAPD1, RP4-654H19.2, GS1-124K5.8, SETP8, CFL1P5, RP11-708L7.9, KIAA0319L, ASS1P4, HMGN2P24, ENPP7P2, EIF4BP9, PEBP1P2, RPL10AP5, CDIP1, CFL1P2, RP5-905H7.7, TTLL13, TMPRSS5, RP1-154J13.2, ARMCX2,
CENPL, TRIP10, POLR2KP1, NAP1L4P3, CCT5, TCEAL2, VTN, HMGB1P17, RP11-72I2.1, IGFL3, RP11-445O16.2, RP11-70F11.2, PAPSS1, RP5-1087E8.2, TYW2, RP4-614O4.11, HSFY4P, GAD1, VTI1A, SNX18P9, RPS3AP42, GEMIN5, TRAF3IP2, HUS1, TBC1D30,
CCR10, RP1-95L4.4, YAE1, AC096775.2, CMC4, CCDC177, CTD-2561J22.2, RSPH3, DDIAS, HNRNPA3P1, AP000436.4, RP11-296E7.1, KCNV2, SLC25A5P6, TMEM69, H2BC2P, OR2L8, XPO6, CRTC3, MTND5P2, OR52T1P, MPZL2, LYPLA1P3, RP5-892G5.2, ASS1P11,
FTH1P14, RP11-144C15.2, SAMD9, NCOR1P3, FAM185BP, RP11-777F6.3, MCTS2, HMGB3P10, HIGD1B, RP11-573G6.2, GSX1, CCR12P, CKAP2, RPS23P2, RPL32P14, IL36R, RP11-145A3.4, AP3M1, UBE2Q2P4Y, UBE2Q2P5Y, ST8SIA6, EEF1B2P3, CTC-459F4.6, GALM, RPS3AP1,
ZNF33A, RP11-325L12.3, RAB21, RP11-483E23.4, OR10G7, IARS1, JADE1, RP11-378J18.10, ARHGAP32, AMHR2, MRGPRD, COX7BP2, TCAIM, RBM11, RP13-580B18.2, IGHJ2P, RP11-307P22.1, AC003973.1, PMS2, PRMT5, ARMC8, TRIM54, PAXBP1, GDPD1, HNRNPCP10,
LIMA1, HYI, PLAGL1, USP1, CNOT7P1, RP11-351O1.3, RP11-274M17.1, MTTP, RAD54B, MTHFD2, NT5C1B, CHORDC1, ARL4D, DTL, RP11-62H7.2, ATG101, AF003529.2, CCDC14, KB-226F1.4, FZD3, FABP5P14, FAM174B, CTD-2124B8.2, RPL29P14, WDR73,
SEM1P1, CEACAMP1, NPM1P25, ACAT1, GFPT1, TRIQK, TSPY13P, ESD, PHYH, PFKP, CH17-39B16.1, RPL23AP39, EIF2D, PSMD10, CNNM1, CYP7A1, EOGT, AGAP1, NCOR1P1, MED14, XXYAC-YM21GA2.1, GOLGA5, ATXN2, EIF4EBP1P1, PPIAP3,
RP11-689J19.1, ASB7, HNRNPA3P5, METTL13, AIMP2, MEMO1P3, DDX18, TRAJ40, POFUT1, LETMD1, RAB23, DDX56, AC011043.1, KLKB1, RP11-685B14.1, RP4-533D7.3, VPS26BP1, ZNF726, RP11-462D18.2, USP51, RBMXL1, AMY2A, UBASH3A, GLE1, FBXL6,
ADGRG6, MBOAT4, FANCC, RP11-293D9.2, TET2, AL590762.6, ITGA4, SMCR8, OR2AK2, BANF1P5, MTOR, CRLF1, ARHGAP6, LMAN2L, MYCBP, ELMOD2, RP11-530N7.2, RP5-1059H15.1, WI2-89927D4.1, COL4A3, DYRK3, CNTNAP1, PDCL3P4, TMED1, CDK17,
FLVCR1, STX2, IGHJ3, NFIA, DOC2GP, NUFIP1, AKAP5, KRT18P26, WDR27, CTD-3145H4.1, POLR3D, HSPE1P7, AC079741.2, FAM114A2, ELOCP19, CTB-102L5.4, SYCE1L, RP11-330L19.2, TMEM14C, FNTAP1, GLUD1, AC092646.2, STARD7, EIF2B3, LRRC71,
RP11-12A20.6, SAMD4B, LA16C-306E5.1, RPSAP41, AIMP1, SMAD9, FRG1JP, ATAD1, UGGT2, RP11-87C12.2, CLK3P2, SERP2, SVIP, RPL7AP28, ID2, TESMIN, WIZ, LRRC75B, PPP2R5C, RFC2, PSMC3IP, DPY19L2P4, CENPS-CORT, AC103563.4, GPR3

Transcription factor: TIGD2 (tigger transposable element derived 2)
